Organism: Homo sapiens
Source: Harmonizome dataset HMDB Metabolites of Enzymes
Set type: metabolite
Association: protein-metabolite associations by manual literature curation
Measurement: association by literature curation

Genes (42):
ABHD4, ATP10A, ATP10B, ATP10D, ATP11A, ATP11B, ATP11C, ATP8A1, ATP8A2, ATP8B1, ATP8B2, ATP8B3, ATP8B4, ATP9A, CEPT1, NAPEPLD, PEBP1, PEBP4, PEMT, PISD, PLA2G10, PLA2G12B, PLA2G1B, PLA2G2D, PLA2G2E,
PLA2G2F, PLA2G3, PLA2G4A, PLA2G4B, PLA2G5, PLA2G6, PLD1, PLD2, PLD3, PLD4, PLSCR1, PLSCR2, PLSCR3, PLSCR4, PLSCR5, PLTP, SELENOI

Set: PE(20:5(5Z,8Z,11Z,14Z,17Z)/22:5(4Z,7Z,10Z,13Z,16Z))
Link: http://www.hmdb.ca/metabolites/HMDB09472
